# familial partial lipodystrophy type 4

Organism: Homo sapiens
Source: Alliance of Genome Resources disease annotations
Evidence codes: IAGP association of genotype and phenotype

A familial partial lipodystrophy characterized by autosomal dominant inheritance of loss of subcutaneous adipose tissue primarily from the lower limbs, insulin-resistant diabetes mellitus, hypertriglyceridemia, and hypertension that has material basis in mutation in the PLIN1 gene on chromosome 15q26.

Associated genes (1):
- PLIN1 (perilipin 1): implicated, IAGP

Identifier: DOID:0070205
Synonyms: familial partial lipodystrophy associated with PLIN1 mutations; FPLD4; PLIN1-RELATED CONDITION; PLIN1-related familial partial lipodystrophy; PLIN1-related FPLD
Parent terms: is a familial partial lipodystrophy; is a autosomal dominant disease
